Phenotype: oral atresia
Species: Mus musculus
Database: Mouse Genome Informatics, Mammalian Phenotype annotations of single-gene genotypes
Description: congenital blockage, fusion, or absence of the normal opening of the oral cavity
Identifier: MP:0009576
Synonyms: atresia oris; congenital atresia of the mouth; mouth atresia; oral fusion
Parent terms: is a abnormal mouth morphology

Genes whose perturbation gives this phenotype (4):
- Ripk4 (receptor-interacting serine-threonine kinase 4): Ripk4<tm1Pmh>/Ripk4<tm1Pmh> PMID:12194825
- Kdf1 (keratinocyte differentiation factor 1): Kdf1<shd>/Kdf1<shd> PMID:24075906
- Gas2l2 (growth arrest-specific 2 like 2): Gas2l2<tm1a(KOMP)Wtsi>/Gas2l2<tm1a(KOMP)Wtsi>
- Sfn (stratifin): Sfn<Er>/Sfn<Er> PMID:479550
